Structure: lamina propria
Species: Mus musculus
Database: Alliance of Genome Resources curated wild-type expression
Identifier: EMAPA:36746
Parent terms: is a connective tissue
Child terms with annotated genes: bronchus lamina propria (1); gallbladder lamina propria (1); trachea lamina propria (1); nasal cavity lamina propria (12); nasal septum lamina propria (3); alimentary system lamina propria (30)
Aspect: anatomical structure

Genes expressed here (8):
- Homer2 (homer scaffolding protein 2): (TS27, immunohistochemistry) PMID:32070057
- Sema3a (sema domain, immunoglobulin domain (Ig), short basic domain, secreted, (semaphorin) 3A): (TS23, RNA in situ) PMID:11027230
- Trim25 (tripartite motif-containing 25): (TS28, RNA in situ) PMID:7592654
- Adgrg6 (adhesion G protein-coupled receptor G6): (TS28, RNA in situ) PMID:37566066
- Homer3 (homer scaffolding protein 3): (TS27, immunohistochemistry) PMID:32070057
- Aff1 (AF4/FMR2 family, member 1): (TS21, RNA in situ) PMID:9365243
- Ngfr (nerve growth factor receptor (TNFR superfamily, member 16)): (TS23, immunohistochemistry) PMID:11027230
- Homer1 (homer scaffolding protein 1): (TS27, immunohistochemistry) PMID:32070057

Further genes annotated to more specific terms (42):
Acta2, Acvrl1, Adamts15, Adcy3, Adgre1, Aldh1a3, Alx1, Alx3, Axl, Ctnna1, Ctnnb1, Dll4, Edn1, Eln, Fn1, Foxf1, Gsn, Hnf4g, Hspg2, Itga4, Jag1, Jag2, Lfng, Lgals1, Mfng,
Mmp17, Mrc1, Nhlh1, Notch3, Nusap1, Omp, Pax3, Plagl1, S100b, Six1, Sox10, Tgm2, Tnc, Trpv1, Tubb3, Vsir, Zeb1
